# congenital disorder of glycosylation type IIc

Organism: Caenorhabditis elegans
Source: Alliance of Genome Resources disease annotations
Evidence codes: IEA electronic annotation

A congenital disorder of glycosylation type II that has material basis in an autosomal recessive mutation of the SLC35C1 gene on chromosome 11p11.2.

Associated genes (2):
- nstp-10 (GDP-fucose transporter;Sugar phosphate transporter domain-containing protein): implicated via orthology, IEA based on SLC35C1 (Hsa), Slc35c1 (Mmu)
- nstp-9 (Sugar phosphate transporter domain-containing protein): implicated via orthology, IEA based on SLC35C1 (Hsa), Slc35c1 (Mmu)

Identifier: DOID:0070255
Synonyms: CDG2C; CDG IIc; CDGIIc; congenital disorder of glycosylation type 2C; Rambam Hasharon syndrome; RHS
Parent terms: is a congenital disorder of glycosylation type II; is a autosomal recessive disease
